Organism: Homo sapiens
Source: DisGeNET, curated associations
Class: Injury or Poisoning

Associated genes (29):
- ADCYAP1 (adenylate cyclase activating polypeptide 1): score 0.30; CTD; 1 papers
- ADD3 (adducin 3): score 0.30; CTD; 1 papers
- ADRA1B (adrenoceptor alpha 1B): score 0.30; CTD; 1 papers
- ALOX5AP (arachidonate 5-lipoxygenase activating protein): score 0.30; CTD; 1 papers
- BCHE (butyrylcholinesterase): score 0.30; CTD; 1 papers
- BCL2L1 (BCL2 like 1): score 0.30; CTD; 1 papers
- CASP3 (caspase 3): score 0.30; CTD; 1 papers
- CCK (cholecystokinin): score 0.30; CTD; 1 papers
- CD3D (CD3 delta subunit of T-cell receptor complex): score 0.30; CTD; 1 papers
- CYP3A5 (cytochrome P450 family 3 subfamily A member 5): score 0.30; CTD; 1 papers
- NQO1 (NAD(P)H quinone dehydrogenase 1): score 0.30; CTD; 1 papers
- FOS (Fos proto-oncogene, AP-1 transcription factor subunit): score 0.30; CTD; 1 papers
- MTOR (mechanistic target of rapamycin kinase): score 0.30; CTD; 1 papers
- GABRR2 (gamma-aminobutyric acid type A receptor subunit rho2): score 0.30; CTD; 1 papers
- NFE2L2 (NFE2 like bZIP transcription factor 2): score 0.30; CTD; 1 papers
- P2RX1 (purinergic receptor P2X 1): score 0.30; CTD; 1 papers
- ABCB1 (ATP binding cassette subfamily B member 1): score 0.30; CTD; 1 papers
- PLAT (plasminogen activator, tissue type): score 0.30; CTD; 1 papers
- PON1 (paraoxonase 1): score 0.30; CTD; 1 papers
- PRKCD (protein kinase C delta): score 0.30; CTD; 1 papers
- RNASE6 (ribonuclease A family member 6): score 0.30; CTD; 1 papers
- SRSF5 (serine and arginine rich splicing factor 5): score 0.30; CTD; 1 papers
- ST8SIA1 (ST8 alpha-N-acetyl-neuraminide alpha-2,8-sialyltransferase 1): score 0.30; CTD; 1 papers
- TGM1 (transglutaminase 1): score 0.30; CTD; 1 papers
- TIMP3 (TIMP metallopeptidase inhibitor 3): score 0.30; CTD; 1 papers
- PTGES3 (prostaglandin E synthase 3): score 0.30; CTD; 1 papers
- LAT (linker for activation of T cells): score 0.30; CTD; 1 papers
- EGLN1 (egl-9 family hypoxia inducible factor 1): score 0.30; CTD; 1 papers
- CRISPLD2 (cysteine rich secretory protein LCCL domain containing 2): score 0.30; CTD; 1 papers

Disease: Encephalopathy, Toxic
UMLS: C0149504
